Organism: Homo sapiens
Source: Enrichr library InterPro Domains 2019
Set type: genes whose proteins contain a domain or belong to a family
Resource: https://www.ebi.ac.uk/interpro/

Genes (13):
BSPH1 ELSPBP1 F12 FN1 HGFAC IGF2R LY75 MMP2 MMP9 MRC1 MRC2 PLA2R1 SEL1L

Set: Fibronectin type II domain
